# pancreas

Organism: Mus musculus
Source: TISSUES (Jensen lab), knowledge channel; confidence from 1 to 5
Aspect: BrendaTissueOBO

A large lobulated gland of vertebrates that secretes digestive enzymes and the hormones insulin and glucagon.

Genes annotated directly: confidence 4, UniProtKB-RC (1352):
2310022A10Rik, A430005L14Rik, Aagab, Aarsd1, Aass, Abca8a, Abca9, Abcb8, Abhd2, Abhd6, Abi3, Abl2, Ablim2, Abraxas2, Acacb, Acad11, Acsl5, Actr10, Acy1, Ada, Adat1, Adat2, Adcy6, Adhfe1, Ado,
Aff4, Afg2a, Aftph, Agap3, Agr2, Agtpbp1, Agtrap, Aip, Ak6, Akap19, Akr1c13, Alcam, Aldh18a1, Aldh1a7, Aldh1l2, Alg14, Alg3, Alg5, Alkbh5, Amot, Amt, Amy2a2, Amy2a3, Amy2a4, Amy2a5,
Ank3, Ano6, Ap1g2, Ap1m2, Ap3b2, Ap3m1, Ap4e1, Apc, Apcs, Aplf, App, Appl2, Aqp12, Aqr, Araf, Arfgap2, Arfgef3, Arfip2, Arg2, Arhgap24, Arhgap32, Arhgap44, Arhgap5, Arhgef10, Arhgef10l,
Arhgef16, Arhgef18, Arhgef28, Arid1b, Arid3a, Arl15, Armc6, Arpc5l, Arsb, Asap2, Ascc2, Asns, Aspn, Aspscr1, Asrgl1, Atg5, Atp5mf, Atp7a, Atp8b1, Atr, Atxn1, Atxn7l3, AU040320, Aup1, Aven,
Avl9, AW549877, B4galt1, Babam1, Baiap2l1, Bap1, Baz2a, BC017158, Bccip, Bckdk, Bclaf3, Bdh1, Bhlha15, Bloc1s1, Bltp1, Bmp2k, Bnip1, Bnip3l, Bola2, Bop1, Bpnt2, Brd2, Brf1, Brox, Brsk2,
Brwd1, Brwd3, Bscl2, Bsdc1, Btc, Bud23, Bud31, Bzw2, C2cd2, C2cd2l, C2cd3, C2cd5, Caap1, Cab39l, Cactin, Cadps2, Camk1d, Camsap3, Carhsp1, Carmil1, Cask, Casp8, Cbfb, Cbs, Cc2d1a,
Ccdc134, Ccdc167, Ccdc186, Ccdc50, Ccdc85c, Ccdc86, Ccdc91, Cckar, Ccnd2, Ccnd3, Ccnt2, Ccpg1, Ccz1, Cd163, Cd34, Cd9, Cd93, Cda, Cdc123, Cdc16, Cdc42bpa, Cdc42bpg, Cdh1, Cdipt, Cdk18,
Cdkn1b, Cdkn2aip, Cel, Cela1, Cela2a, Cela3b, Cep350, Cep43, Cep83, Cept1, Ces1e, Cggbp1, Cgn, Chchd1, Chdh, Chga, Chgb, Chkb, Chm, Chmp2b, Ciao3, Cib1, Cilk1, Cirsr, Ckmt1,
Clasrp, Cldn10, Cldn3, Cldn7, Cldn8, Clec16a, Clk1, Clk4, Clmn, Clns1a, Clpb, Clps, Clptm1l, Cltb, Cmas, Cmtm4, Cnksr3, Cnnm3, Coa3, Cog1, Cog4, Cog6, Cog8, Col3a1, Col6a1,
Col6a2, Col7a1, Commd1, Commd10, Commd7, Commd9, Cops7b, Cops9, Copz2, Coq5, Cpa1, Cpa2, Cpox, Cpsf1, Cpt1a, Cr1l, Cradd, Crebbp, Creld2, Crnkl1, Crot, Csad, Csnk1a1, Csnk1d, Csnk1g3,
Cspp1, Csrp2, Cstf3, Ctdp1, Cth, Ctr9, Ctrb1, Ctrc, Ctsc, Cul7, Cuzd1, Cybc1, Cyfip2, Cyp20a1, Cyp39a1, Cyp51, Cyyr1, Daam1, Daam2, Dbp, Dcaf1, Dcaf5, Dcdc2a, Dcn, Dctpp1,
Dda1, Ddrgk1, Ddx19a, Ddx20, Ddx24, Ddx3x, Ddx3y, Ddx42, Ddx46, Ddx55, Degs1, Dennd1a, Dennd1b, Dennd2d, Deptor, Dera, Derl1, Derl3, Dhfr, Dhrs13, Dhtkd1, Dhx32, Dicer1, Dlgap4, Dmbt1,
Dnaja3, Dnajb11, Dnajb12, Dnajc1, Dnajc10, Dnajc12, Dnajc2, Dnajc6, Dnajc9, Dnttip2, Dock11, Dock4, Dock5, Dohh, Dpep1, Dph2, Dph5, Dpm1, Dpm3, Dpp9, Dr1, Drg1, Dsg2, Dtnb, Dtymk,
Dusp10, Dusp22, Dusp23, Dxo, Dynll1, Dynlrb1, Ebp, Ece1, Edc3, Edem3, Eef2kmt, Eefsec, Ehhadh, Eif1ad, Eif2a, Eif2ak3, Eif2ak4, Eif2b1, Eif2b2, Eif2d, Eif2s3y, Eif4e, Eif4e2, Eif4g3, Eipr1,
Elapor1, Elmo3, Elmod2, Eloa, Elovl1, Emb, Emc9, Emg1, Eng, Engase, Enoph1, Enpep, Enpp1, Entpd2, Eny2, Ep300, Ep400, Epb41l5, Epcam, Epg5, Ephx1, Epn3, Eps8l2, Ergic2, Ergic3,
Erh, Erhrt-ps, Eri3, Ero1a, Ero1b, Erp27, Esrp1, Esrp2, Etv6, Exosc1, Exosc5, Exosc6, Extl3, Faah, Fabp1, Fam110b, Fam110c, Fam120c, Fam234b, Fam241b, Fam98b, Farp2, Fas, Fau, Fbl,
Fdps, Fdxr, Fen1, Fezf2, Fhip1a, Fip1l1, Fkbp5, Flcn, Fmo2, Fn3krp, Fndc3a, Fndc3b, Focad, Foxa2, Foxk2, Foxo3, Frmd4b, Fsaf1, Fus, Fyttd1, Gabarap, Galk2, Galnt1, Galnt3, Galnt7,
Gatd1, Gatm, Gba1, Gbp3, Gcat, Gcc1, Gcg, Gck, Gcnt1, Gdpd1, Gemin5, Get4, Gfer, Gfpt2, Gfra3, Gga2, Ggct, Ggh, Ggps1, Ggt1, Glb1, Gm45799, Gm48551, Gmds, Gmppa,
Gnai1, Gnb4, Gnl1, Gnl3, Gnmt, Gnpnat1, Golga1, Golph3, Golph3l, Golt1b, Gorasp1, Gosr1, Gosr2, Gp2, Gpat4, Gpatch4, Gphr, Gpr108, Gpr180, Gpsm1, Gpt2, Gramd1a, Grtp1, Grwd1, Gstm7,
Gtf2e2, Gtf2f2, Gtf2i, Gtf3c4, Gtpbp4, Gys1, Gzf1, H13, H2-Q10, Hadh, Hal, Heatr5b, Helz2, Herc4, Herpud1, Hid1, Hikeshi, Hipk2, Hmga2, Hnf1a, Hnf1b, Hnrnpa1, Hnrnpa3, Hnrnpdl, Hook1,
Hp1bp3, Hs1bp3, Hsd17b13, Hsd17b7, Hspa13, Hspa1l, Hypk, Iba57, Ibtk, Ica1, Ice1, Ifrd1, Ift20, Ift22, Ift38, Ift56, Igf2bp3, Ighmbp2, Igsf11, Ikbip, Ikbkb, Ilf2, Ilf3, Impdh1, Inmt,
Inpp5f, Inpp5j, Ins1, Ins2, Insrr, Ints1, Ints4, Iqce, Irag2, Irf2bp1, Irf6, Irgm1, Itch, Itfg1, Itga3, Itgb4, Iyd, Jak2, Josd2, Jpt2, Kansl1, Kazn, Kcnab2, Kcnq1, Kdelr2,
Kdelr3, Kdf1, Kdm1b, Kdm5c, Kdsr, Khdrbs1, Khk, Kif13a, Kif21b, Kif3a, Kif3b, Kif5b, Klc3, Klf3, Klhdc7a, Klk1, Kmt2a, Kmt2d, Kntc1, Kpna2, Kpna2rt, Krt14, Krt18, Krt19, Krt20,
Krt23, Krt6a, Krt77, Krt8, Krt80, Krtcap2, Kti12, Lad1, Lama4, Lamtor5, Lancl1, Lbh, Lclat1, Ldb1, Lemd3, Leprot, Lgals2, Lias, Limd1, Limk2, Llgl2, Lman2l, Lmbrd2, Lmnb2, Lmtk2,
Lpcat3, Lpin3, Lrrc47, Lrrc7, Lrrc8d, Lrrk1, Lsg1, Lsm1, Lsm6, Lss, Ltn1, Luc7l, Luc7l2, Luc7l3, Lvrn, Lyar, Lyplal1, Maco1, Mad2l1, Madd, Mafk, Maged1, Magt1, Man1a, Man2b1,
Map3k2, Map3k4, Map3k5, Map7, Marf1, Mast2, Mast3, Mast4, Mat1a, Mcm3, Mcm4, Mcm5, Mcrip2, Mdc1, Mdm2, Mea1, Med15, Med23, Med7, Meis1, Mesd, Metap1, Mettl13, Mgat2, Mia2,
Mia3, Mical1, Mims1, Mims2, Mindy3, Mink1, Misp, Mknk1, Mlst8, Mlxip, Mmaa, Mms19, Mon1a, Morf4l2, Mpdz, Mphosph10, Mphosph8, Mpp7, Mri1, Mrpl14, Mrpl47, Mrps24, Mrps28, Mrtfb, Mrto4,
Ms4a1, Mthfd2, Mtmr1, Mtmr10, Mtmr7, Mtr, Mtrex, Mtrr, Muc1, Mvd, Mvk, Mycbp, Myd88, Myh14, Myo10, Myo1b, Myo1d, Myo5a, Myo5b, Myo9b, Myrip, Mysm1, Naa20, Naa30, Naa38,
Naga, Napg, Nat10, Nat8f1, Nbr1, Nck1, Ncoa1, Ncoa2, Ndufb2, Necap1, Nedd8, Nek3, Nek7, Nfasc, Nfkb2, Nfx1, Nfya, Nherf2, Nhp2, Nhsl2, Nhsl3, Nisch, Nle1, Nmd3, Nmral1,
Noazfp, Noc2l, Nop2, Nopchap1, Nosip, Notch1, Npm1, Nr3c2, Nt5c3b, Ntaq1, Ntpcr, Nubp1, Nucb1, Nudcd1, Nudcd3, Nudt14, Nudt16l1, Nudt19, Nudt3, Nudt8, Nup188, Nup210, Nup214, Nup35, Nup62,
Nup93, Nxf1, Oard1, Obsl1, Ocln, Odr4, Ofd1, Oga, Os9, Osbpl10, Osbpl9, Ostc, Otud5, Otud6b, Pabpn1, Pacs2, Padi2, Pah, Paip2, Paip2b, Pak4, Papss1, Parm1, Parp1, Parp12,
Parp14, Parp16, Patj, Patl1, Pawr, Pbld1, Pbld2, Pcbd1, Pcid2, Pcnt, Pctp, Pcyox1l, Pdcd11, Pdcd4, Pdcl3, Pde12, Pde4dip, Pdia2, Pdk2, Pdk3, Pdzd8, Peak1, Pecr, Pelo, Pelp1,
Pfdn6, Pgap1, Pgpep1, Pgs1, Phf10, Phf12, Phf6, Phf8, Phka2, Phrf1, Pi4k2b, Pigk, Pih1d1, Pik3ap1, Pik3c2a, Pikfyve, Pin4, Pithd1, Pitpnm1, Pkd2, Pklr, Pkp1, Pkp3, Pla2g12a, Pla2g1b,
Plaat3, Plbd2, Plcb1, Plcg2, Plcl2, Plekhm2, Plekhn1, Plin4, Plp2, Plp2rt, Pls1, Pm20d1, Pm20d2, Pnisr, Pnlip, Pnliprp1, Pnliprp2, Pofut1, Poglut2, Pola1, Pold1, Polr1a, Polr1g, Pomgnt2, Pomp,
Pon2, Pop5, Postn, Ppan, Pphln1, Ppie, Ppih, Ppihl, Ppil4, Ppp1ca, Ppp1r12c, Ppp1r1b, Ppp1r35, Ppp1r9b, Ppp2cb, Ppp4c, Ppp4r1, Ppp4r2, Ppp4r3b, Ppp6c, Ppp6r2, Ppy, Pqbp1, Praf2, Prkaa2,
Prkcd, Prkci, Prmt3, Procr, Prox1, Prpf3, Prpsap2, Prrc2b, Prss2, Psat1, Psd3, Psd4, Psmd9, Psmg4, Ptbp3, Ptdss1, Ptdss2, Pter, Ptf1a, Ptgfrn, Ptgr1, Ptpn12, Ptpn13, Ptpn14, Ptpn6,
Ptpn9, Pttg1ip, Pum3, Pwp1, Pycard, Pycr1, Pycr2, Pym1, Qpctl, Qrich1, Qsox2, Rab17, Rab25, Rab26, Rab27a, Rab27b, Rab29, Rab39b, Rab3d, Rab43, Rabac1, Rabep2, Rabgap1l, Rabggtb, Rai1,
Rai14, Ralgps2, Rap1gap, Rap1gap2, Rapgef3, Rasef, Raver1, Rbbp7, Rbl2, Rbm12, Rbm15b, Rbm17, Rbm19, Rbm26, Rbm27, Rbm34, Rbm47, Rbm5, Rbp1, Rbp7, Rc3h1, Rcc2, Rchy1, Rcn1, Rdh11,
Reep3, Reep4, Reep6, Reg1, Reg2, Reg3a, Reg3b, Reg3g, Retreg1, Rexo1, Rfc3, Rfk, Rgcc, Rgn, Rhbdf1, Rhoc, Rhpn2, Ring1, Rint1, Riok3, Ripk1, Rnase1, Rnase4, Rnase6, Rnf149,
Rnf181, Rnf214, Rnf31, Rnf40, Ro60, Rp2, Rph3al, Rpl22l1, Rpl26, Rpl32, Rpl34, Rpl35a, Rpl36, Rpl37, Rpl39, Rpl41, Rpp25l, Rprd1b, Rps19bp1, Rps27l, Rps6kb1, Rpsa, Rrp8, Rrp9, Rsl1d1,
Rtca, Saal1, Sack1f, Sack1g, Sack1h, Safb, Samd4b, Sap30, Sap30l, Saraf, Sart1, Saysd1, Sbno1, Scaf8, Scfd2, Scg2, Scg3, Scly, Sdc1, Sdc4, Sdcbp, Sdf2l1, Sdf4, Sdsl, Sec11c,
Sec14l2, Sec14l4, Sec16b, Sec61a1, Secisbp2l, Selenom, Selenos, Senp7, Sepsecs, Serf2, Serinc3, Serpinb1a, Serpinb8, Serpini2, Setd1b, Setd3, Setd7, Setdb1, Sf3b6, Sfrp2, Sft2d1, Sft2d1rt, Sft2d2, Sfxn2, Sfxn5,
Sgsm3, Sh2d4a, Sh3bgrl2, Sh3bgrl3, Sh3gl1, Sh3glb2, Shank2, Shb, Shc1, Shmt1, Shoc2, Shtn1, Sidt2, Siglec1, Sil1, Sipa1l3, Sirt5, Slc1a4, Slc1a5, Slc25a13, Slc25a35, Slc25a45, Slc2a13, Slc30a4, Slc30a5,
Slc30a7, Slc31a2, Slc33a1, Slc35a1, Slc35a2, Slc35b1, Slc38a2, Slc38a3, Slc38a5, Slc39a11, Slc39a14, Slc39a3, Slc39a5, Slc39a7, Slc43a2, Slc43a3, Slc44a1, Slc4a4, Slc7a1, Slc7a5, Slc7a8, Slirp, Slu7, Slx4, Slx9,
Smap2, Smarca2, Smc2, Smc4, Smchd1, Smg6, Smim11, Smim13, Smpd2, Snap29, Snap47, Snapin, Snf8, Snrpa, Snrpa1, Snx17, Snx18, Snx27, Snx5, Sp1, Spart, Spcs3, Spg11, Spindoc, Spint2,
Spp1, Spryd4, Sra1, Srp54a, Srp54b, Srp9, Srprb, Srsf1, Srsf6, Ssh1, Ssr2, Sst, St14, Stambpl1, Stard10, Stard13, Stat2, Stimate, Stk10, Stk38l, Stx17, Stx18, Stx7, Suco, Sugt1,
Swi5, Sycn, Syne1, Synj2, Synm, Sytl1, Sytl4, Sytl5, Syvn1, Szt2, Tab1, Tacc1, Taf3, Tango6, Tapt1, Tasor, Tasor2, Tax1bp1, Tbc1d10a, Tbc1d13, Tbc1d24, Tbc1d2b, Tbc1d30, Tbc1d8b, Tcaf1,
Tcea3, Tcf12, Tcf20, Tcf25, Tcf3, Tdrd3, Tdrkh, Tek, Tent4b, Tent5c, Tep1, Terf2ip, Tes, Tfec, Tff2, Tfip11, Thada, Thbd, Thy1, Timm10b, Tiprl, Tjp3, Tle3, Tlk1, Tlk2,
Tm9sf2, Tm9sf3, Tm9sf4, Tmed1, Tmed11, Tmed3, Tmed6, Tmem115, Tmem126a, Tmem147, Tmem165, Tmem167, Tmem176b, Tmem214, Tmem234, Tmem263, Tmem33, Tmem35a, Tmem35b, Tmem41b, Tmem63a, Tmem87a, Tmem97, Tmlhe, Tmod3,
Tmsb4x, Tmtc3, Tnfaip8, Toe1, Tomm34, Top3b, Tor1b, Tor3a, Tpk1, Tra2b, Tradd, Tram1, Trim16, Trim24, Trim25, Trim41, Trim56, Triobp, Trmt112, Trmt2a, Trmt6, Trmt61a, Trmu, Trp53bp2, Tsen15,
Tsg101, Tsnax, Tspan13, Tsr1, Tsr3, Tstd3, Ttc39b, Tubb2b, Tut7, Tvp23b, Txndc11, Txndc5, Txnrd3, U2af1, Uaca, Uap1, Uap1l1, Ubap2, Ube2a, Ube2b, Ube2e1, Ube2g2, Ube2h, Ube2z, Ubl7,
Ublcp1, Ubn2, Ubr3, Ubxn2a, Ufl1, Ufm1, Ufsp2, Uimc1, Unc13d, Uprt, Use1, Usp16, Usp36, Usp38, Usp40, Usp48, Utp20, Uvrag, Vamp8, Vangl1, Vkorc1, Vma12, Vmac, Vps13b, Vps16,
Vps33b, Vps36, Vps37b, Vps37c, Vps52, Vrk1, Wac, Wapl, Washc1, Wasl, Wbp11, Wbp2, Wdr26, Wdr6, Wfs1, Whamm, Wipi1, Wnk2, Wwc1, Xirp1, Xrcc5, Xrcc6, Xrn1, Yif1a, Yipf4,
Yipf5, Yipf6, Yrdc, Ythdc2, Ythdf1, Zbtb7a, Zc3h11a, Zc3h11a-2, Zc3hav1, Zcchc8, Zdhhc1, Zfand2b, Zfp592, Zfp598, Zfp687, Zfp704, Zfpl1, Zfx, Zfyve16, Zg16, Zgpat, Zmpste24, Znhit3, Zpr1, Zswim8,
Zw10, Zyg11b

Further genes annotated to more specific terms (70):
- Abca8b (ATP-binding cassette, sub-family A member 8b)
- Adgrv1 (adhesion G protein-coupled receptor V1)
- Ago4 (argonaute RISC catalytic subunit 4)
- Amotl1 (angiomotin-like 1)
- Appl1 (adaptor protein, phosphotyrosine interaction, PH domain and leucine zipper containing 1)
- Arhgef15 (Rho guanine nucleotide exchange factor 15)
- Armcx2 (armadillo repeat containing, X-linked 2)
- Atosb (atos homolog B)
- Bcl2l2 (BCL2-like 2)
- Bdp1 (B double prime 1, subunit of RNA polymerase III transcription initiation factor IIIB)
- Bhlhb9 (basic helix-loop-helix domain containing, class B9)
- Casz1 (castor zinc finger 1)
- Cdc5l (cell division cycle 5-like)
- Cdh4 (cadherin 4)
- Cep135 (centrosomal protein 135)
- Cep295 (centrosomal protein 295)
- Chd9 (chromodomain helicase DNA binding protein 9)
- Cmip (c-Maf inducing protein)
- Cobll1 (Cobl-like 1)
- Ctif (CBP80/20-dependent translation initiation factor)
- Eif2ak1 (eukaryotic translation initiation factor 2 alpha kinase 1)
- Enpp4 (ectonucleotide pyrophosphatase/phosphodiesterase 4)
- Entpd7 (ectonucleoside triphosphate diphosphohydrolase 7)
- Fam20c (FAM20C, golgi associated secretory pathway kinase)
- Fan1 (FANCD2/FANCI-associated nuclease 1)
- Fgd6 (FYVE, RhoGEF and PH domain containing 6)
- G6pc2 (glucose-6-phosphatase, catalytic, 2)
- Galns (galactosamine (N-acetyl)-6-sulfatase)
- Gigyf1 (GRB10 interacting GYF protein 1)
- Hbs1l (Hbs1-like (S. cerevisiae))
- Hsph1 (heat shock 105kDa/110kDa protein 1)
- Kcnj11 (potassium inwardly rectifying channel, subfamily J, member 11)
- Kdm4c (lysine (K)-specific demethylase 4C)
- Lrrc56 (leucine rich repeat containing 56)
- Lrrn1 (leucine rich repeat protein 1, neuronal)
- Mark4 (MAP/microtubule affinity regulating kinase 4)
- Meak7 (MTOR associated protein, eak-7 homolog)
- Mrps31 (mitochondrial ribosomal protein S31)
- Myof (myoferlin)
- N4bp1 (NEDD4 binding protein 1)
- Nphp3 (nephronophthisis 3 (adolescent))
- Osbp (oxysterol binding protein)
- Parp4 (poly (ADP-ribose) polymerase family, member 4)
- Pfas (phosphoribosylformylglycinamidine synthase (FGAR amidotransferase))
- Pgghg (protein glucosylgalactosylhydroxylysine glucosidase)
- Plekhh2 (pleckstrin homology, MyTH4 and FERM domain containing H2)
- Pnkd (paroxysmal nonkinesiogenic dyskinesia)
- Ppm1h (protein phosphatase 1H (PP2C domain containing))
- Ppp4r4 (protein phosphatase 4, regulatory subunit 4)
- Prdm16 (PR domain containing 16)
- Prex1 (phosphatidylinositol-3,4,5-trisphosphate-dependent Rac exchange factor 1)
- Prss53 (serine protease 53)
- Radil (Ras association and DIL domains)
- Ralgapa2 (Ral GTPase activating protein, alpha subunit 2 (catalytic))
- Sarm1 (sterile alpha and HEAT/Armadillo motif containing 1)
- Sema4b (sema domain, immunoglobulin domain (Ig), transmembrane domain (TM) and short cytoplasmic domain, (semaphorin) 4B)
- Shroom4 (shroom family member 4)
- Sin3a (SIN3 transcription regulator family member A)
- Sox15 (SRY (sex determining region Y)-box 15)
- Sp2 (Sp2 transcription factor)
- Spidr (scaffolding protein involved in DNA repair)
- Stim2 (stromal interaction molecule 2)
- Sybu (syntabulin (syntaxin-interacting))
- Tagln2 (transgelin 2)
- Tmx1 (thioredoxin-related transmembrane protein 1)
- Ttbk2 (tau tubulin kinase 2)
- Ttc39a (tetratricopeptide repeat domain 39A)
- Zfp526 (zinc finger protein 526)
- Zfp629 (zinc finger protein 629)
- Zfp90 (zinc finger protein 90)

Identifier: BTO:0000988
Parent terms: is a digestive gland; is a viscus
Child terms with annotated genes: endocrine pancreas (89)
